microRNA set: THRAP3
Species: Homo sapiens
Database: miEAA, miRTarBase mature

microRNAs (46):
- hsa-miR-548c-5p
- hsa-miR-203a-3p
- hsa-miR-548ar-5p
- hsa-miR-615-3p
- hsa-miR-125a-5p
- hsa-miR-548j-5p
- hsa-miR-548ap-5p
- hsa-miR-125b-5p
- hsa-miR-877-5p
- hsa-miR-559
- hsa-miR-497-5p
- hsa-miR-195-5p
- hsa-miR-3936
- hsa-miR-326
- hsa-miR-548i
- hsa-miR-548ab
- hsa-miR-548a-5p
- hsa-miR-625-3p
- hsa-miR-548bb-5p
- hsa-miR-16-5p
- hsa-miR-548o-5p
- hsa-miR-877-3p
- hsa-miR-548ad-5p
- hsa-miR-548aq-5p
- hsa-miR-548w
- hsa-miR-548am-5p
- hsa-miR-548d-5p
- hsa-miR-548b-5p
- hsa-miR-548as-5p
- hsa-miR-15a-5p
- hsa-miR-6739-5p
- hsa-miR-548au-5p
- hsa-miR-15b-5p
- hsa-miR-6733-5p
- hsa-miR-3153
- hsa-miR-6783-5p
- hsa-miR-548ak
- hsa-miR-548h-5p
- hsa-miR-548p
- hsa-miR-5680
- hsa-miR-3973
- hsa-miR-424-5p
- hsa-miR-6838-5p
- hsa-miR-548ae-5p
- hsa-miR-548y
- hsa-miR-548ay-5p
